chemical compound accumulation: decreased (ammonium)
Saccharomyces cerevisiae S288C, Saccharomyces Genome Database phenotype annotations

Parent terms: is a chemical compound accumulation: decreased

Genes whose perturbation gives this phenotype (1):
- NPR1 (serine/threonine protein kinase NPR1): conditional, classical genetics, elevated temperature (37°C), strongly reduced Mep2p-dependent accumulation of methylammonium, a tracer analog of ammonia PMID:24476960
